Organism: Homo sapiens
Source: Gene Ontology annotations
Aspect: biological process
Evidence codes: IBA biological aspect of ancestor; IDA direct assay; IEA electronic annotation; IGI genetic interaction; ISS sequence or structural similarity; NAS non-traceable author statement; TAS traceable author statement

Genes annotated directly (14):
- ADORA2A (adenosine A2a receptor): involved in, IEA
- AGER (advanced glycosylation end-product specific receptor): involved in, IGI with APP (occurs in cerebral cortex; happens during late adult stage; occurs in hippocampal formation; happens during late adult stage) PMID:15457210
- APP (amyloid beta precursor protein): involved in, IGI with AGER (occurs in cerebral cortex; happens during late adult stage; occurs in hippocampal formation; happens during late adult stage) PMID:15457210; IDA PMID:18723082; IGI with PSEN1 (occurs in cerebral cortex) PMID:20445063
- C1QA (complement C1q A chain): involved in, ISS (occurs in amyloid-beta complex; occurs in hippocampal formation); IEA
- C5AR1 (complement C5a receptor 1): involved in, ISS (occurs in brain; occurs in cortex); IEA
- CNTF (ciliary neurotrophic factor): involved in, IBA
- FPR2 (formyl peptide receptor 2): involved in, ISS (part of cellular response to amyloid-beta)
- IFNG (interferon gamma): involved in, IDA PMID:18375019; ISS (occurs in hippocampal formation)
- IFNGR1 (interferon gamma receptor 1): involved in, ISS (occurs in hippocampal formation; occurs in cerebral cortex); IEA
- MAPT (microtubule associated protein tau): involved in, TAS (occurs in extracellular region) PMID:26363795
- PSEN1 (presenilin 1): involved in, IGI with APP (occurs in cerebral cortex) PMID:20445063
- TNF (tumor necrosis factor): involved in, NAS PMID:26753638
- TNFRSF1A (TNF receptor superfamily member 1A): involved in, IEA
- TREM2 (triggering receptor expressed on myeloid cells 2): involved in, ISS (occurs in piriform cortex; occurs in hippocampal formation); IEA

Further genes annotated to more specific terms (2):
GRN, LRP1

GO term: astrocyte activation
A change in morphology and behavior of an astrocyte resulting from exposure to a cytokine, chemokine, cellular ligand, or soluble factor.
Identifier: GO:0048143
Parent terms: is a glial cell activation; part of astrocyte development
Child terms with annotated genes: astrocyte activation involved in immune response (4)
